Organism: Rattus norvegicus
Source: Gene Ontology annotations
Aspect: molecular function
Evidence codes: IBA biological aspect of ancestor; IDA direct assay; IEA electronic annotation; ISO sequence orthology; ISS sequence or structural similarity

Genes annotated directly (6):
- Adh4: enables, ISO
- Aldh1a1: enables, IDA PMID:10998257; IEA; ISS; IBA; 1 more
- Aldh1a7: enables, IDA PMID:10998257; IBA
- Aldh1b1: enables, IEA; ISO
- Aldh3a1: enables, ISO
- Aldh3b1: enables, IEA

GO term: benzaldehyde dehydrogenase (NAD+) activity
Catalysis of the reaction: benzaldehyde + NAD+ + H2O = benzoate + NADH + H+.
Identifier: GO:0018479
Parent terms: is a aldehyde dehydrogenase (NAD+) activity
